microRNA set: NONMMUG007634
Species: Mus musculus
Database: miEAA, NPInter mature

microRNAs (8):
- mmu-miR-98-5p
- mmu-miR-6370
- mmu-miR-7a-5p
- mmu-miR-7220-3p
- mmu-miR-7b-5p
- mmu-miR-6901-5p
- mmu-miR-1961
- mmu-miR-340-5p
